Compound: WAY-607113
Species: Homo sapiens
Database: Probes & Drugs

Targets (7):
- PHKA2 (phosphorylase kinase regulatory subunit alpha 2): biochemical pActivity 4.8
- RORC (RAR related orphan receptor C): biochemical pActivity 6.05
- SMN1 (survival of motor neuron 1, telomeric): biochemical pActivity 4.95
- ALDH1A1 (aldehyde dehydrogenase 1 family member A1): biochemical pActivity 4.5
- NPC1 (NPC intracellular cholesterol transporter 1): biochemical pActivity 5.85
- STAT1 (signal transducer and activator of transcription 1): cellular pActivity 5.92
- RAB9A (RAB9A, member RAS oncogene family): biochemical pActivity 5.75
